quinone metabolic process
Rattus norvegicus, Gene Ontology annotations

The chemical reactions and pathways involving quinone.

Identifier: GO:1901661
Synonyms: quinone metabolism
Parent terms: is a ketone metabolic process
Child terms with annotated genes: ubiquinone metabolic process (19); quinone catabolic process (1); quinone biosynthetic process (16)
Aspect: biological process
Evidence codes: ISO sequence orthology

Genes annotated directly (1):
- Adh4 (alcohol dehydrogenase 4 (class II), pi polypeptide): acts upstream of or within, ISO

Further genes annotated to more specific terms (20):
- Aifm2 (AIF family member 2, ferroptosis suppressor)
- Coq2 (coenzyme Q2, polyprenyltransferase)
- Coq3 (coenzyme Q3 methyltransferase)
- Coq4 (coenzyme Q4)
- Coq5 (coenzyme Q5, methyltransferase)
- Coq6 (coenzyme Q6 monooxygenase)
- Coq7 (coenzyme Q7, hydroxylase)
- Coq8a (coenzyme Q8A)
- Coq8b (coenzyme Q8B)
- Coq9 (coenzyme Q9)
- Fdx2 (ferredoxin 2)
- Fdxr (ferredoxin reductase)
- Hmgcr (3-hydroxy-3-methylglutaryl-CoA reductase)
- Ndufa9 (NADH:ubiquinone oxidoreductase subunit A9)
- Nqo1 (NAD(P)H quinone dehydrogenase 1)
- Nqo2 (N-ribosyldihydronicotinamide:quinone dehydrogenase 2)
- Pdss1 (decaprenyl diphosphate synthase subunit 1)
- Pdss2 (decaprenyl diphosphate synthase subunit 2)
- Rtn4ip1 (reticulon 4 interacting protein 1)
- Ubiad1 (UbiA prenyltransferase domain containing 1)
